HPGDS
Homo sapiens, Harmonizome dataset Pathway Commons Protein-Protein Interactions

hematopoietic prostaglandin D synthase. Prostaglandin-D synthase is a sigma class glutathione-S-transferase family member. The enzyme catalyzes the conversion of PGH2 to PGD2 and plays a role in the production of prostanoids in the immune system and mast cells. The presence of this enzyme can be used to identify the differentiation stage of human megakaryocytes. [provided by RefSeq, Jul 2008] (NCBI Entrez Gene Database, 27306)

Link: http://www.ncbi.nlm.nih.gov/gene/27306
Set type: interacting protein
Association: protein-protein associations from low-throughput or high-throughput protein-protein interaction data
Measurement: association by data aggregation

Genes (1):
- HK3 (hexokinase 3)
